Gene set: STAGA complex (SPT3-TAF9-GCN5 acetyltransferase complex)
Species: Homo sapiens
Database: Harmonizome dataset CORUM Protein Complexes
Link: http://mips.helmholtz-muenchen.de/genre/proj/corum/complexdetails.html?id=475
Set type: protein complex
Association: protein-protein complex associations from curated complexes
Measurement: association by literature curation

Genes (13):
ATXN7, SUPT7L, TADA3, TAF9, TAF10, TAF12, SUPT3H, TAF6L, TRRAP, SF3B3, TADA1, TAF5L, KAT2A
